Module: M16.31
Species: Homo sapiens
Database: BloodGen3 blood transcription modules
Module aggregate: A6
Method: co-expression across 16 blood transcriptome conditions

Genes (62):
- LOC643452
- MACO1 (macoilin 1)
- IL21R (interleukin 21 receptor)
- VPS33A (VPS33A core subunit of CORVET and HOPS complexes)
- CSTF2T (cleavage stimulation factor subunit 2 tau variant)
- P2RY11 (purinergic receptor P2Y11)
- HEATR6 (HEAT repeat containing 6)
- FAM170B (family with sequence similarity 170 member B)
- ZNF331 (zinc finger protein 331)
- LIN7C (lin-7 cell polarity scaffold C)
- PLCL2 (phospholipase C like 2)
- TNFRSF13C (TNF receptor superfamily member 13C)
- LMNB2 (lamin B2)
- STRBP (spermatid perinuclear RNA binding protein)
- ZBTB44 (zinc finger and BTB domain containing 44)
- ZFP3 (ZFP3 zinc finger protein)
- RACGAP1 (Rac GTPase activating protein 1)
- LRRC58 (leucine rich repeat containing 58)
- EXT2 (exostosin glycosyltransferase 2)
- EWSR1 (EWS RNA binding protein 1)
- BCL2 (BCL2 apoptosis regulator)
- SLF1 (SMC5/6 complex localization factor 1)
- SARS2 (seryl-tRNA synthetase 2, mitochondrial)
- HDAC7 (histone deacetylase 7)
- ELAC2 (elaC ribonuclease Z 2)
- NAA60 (N-alpha-acetyltransferase 60, NatF catalytic subunit)
- LMAN2L (lectin, mannose binding 2 like)
- UBA5 (ubiquitin like modifier activating enzyme 5)
- PAK1IP1 (PAK1 interacting protein 1)
- LRRC41 (leucine rich repeat containing 41)
- TMEM97 (transmembrane protein 97)
- PWWP2A (PWWP domain containing 2A)
- HPS5 (HPS5 biogenesis of lysosomal organelles complex 2 subunit 2)
- MAP2K5 (mitogen-activated protein kinase kinase 5)
- DTX1 (deltex E3 ubiquitin ligase 1)
- ARHGAP24 (Rho GTPase activating protein 24)
- MCMBP (minichromosome maintenance complex binding protein)
- TBC1D13 (TBC1 domain family member 13)
- SLC5A6 (solute carrier family 5 member 6)
- LOC653171
- METTL13 (methyltransferase 13, eEF1A N-terminus and K55)
- PLAG1 (PLAG1 zinc finger)
- POGLUT3 (protein O-glucosyltransferase 3)
- ZWILCH (zwilch kinetochore protein)
- SYAP1 (synapse associated protein 1)
- MRPL35 (mitochondrial ribosomal protein L35)
- NASP (nuclear autoantigenic sperm protein)
- FST (follistatin)
- EED (embryonic ectoderm development)
- NCBP3 (nuclear cap binding subunit 3)
- TRAP1 (TNF receptor associated protein 1)
- DCPS (decapping enzyme, scavenger)
- SRGAP2 (SLIT-ROBO Rho GTPase activating protein 2)
- CSDE1 (cold shock domain containing E1)
- TLNRD1 (talin rod domain containing 1)
- SLC71A1 (solute carrier family 71 member 1)
- MTRF1 (mitochondrial translation release factor 1)
- TMEM222 (transmembrane protein 222)
- GGCT (gamma-glutamylcyclotransferase)
- HS.4988
- MRTO4 (MRT4 homolog, ribosome maturation factor)
- DNAJB12 (DnaJ heat shock protein family (Hsp40) member B12)
